glucan metabolic process
Sus scrofa, Gene Ontology annotations

The chemical reactions and pathways involving glucans, polysaccharides consisting only of glucose residues.

Identifier: GO:0044042
Synonyms: glucan metabolism
Parent terms: is a polysaccharide metabolic process
Child terms with annotated genes: glycogen metabolic process (27); glucan biosynthetic process (12); glucan catabolic process (17)
Aspect: biological process
Evidence codes: IEA electronic annotation

Genes annotated directly (1):
- GBE1 (1,4-alpha-glucan branching enzyme 1): involved in, IEA

Further genes annotated to more specific terms (27):
- PYGL (glycogen phosphorylase L)
- WDR45 (WD repeat domain 45)
- AGL (amylo-alpha-1, 6-glucosidase, 4-alpha-glucanotransferase)
- NR1D1 (nuclear receptor subfamily 1 group D member 1)
- PHKB (phosphorylase kinase regulatory subunit beta)
- PHKG1 (phosphorylase kinase catalytic subunit gamma 1)
- MGAM (maltase-glucoamylase)
- ACADM (acyl-CoA dehydrogenase medium chain)
- GYS1 (glycogen synthase 1)
- PYGB (glycogen phosphorylase B)
- STBD1 (starch binding domain 1)
- PHKA2 (phosphorylase kinase regulatory subunit alpha 2)
- PPP1R3C (protein phosphatase 1 regulatory subunit 3C)
- GYG1 (glycogenin 1)
- UGP2 (UDP-glucose pyrophosphorylase 2)
- GYG2 (glycogenin 2)
- EPM2A (EPM2A glucan phosphatase, laforin)
- PHKG2 (phosphorylase kinase catalytic subunit gamma 2)
- GAA (alpha glucosidase)
- GYS2 (glycogen synthase 2)
- PHKA1 (phosphorylase kinase regulatory subunit alpha 1)
- RB1CC1 (RB1 inducible coiled-coil 1)
- ATG2A (autophagy related 2A)
- WIPI1 (WD repeat domain, phosphoinositide interacting 1)
- ATG3 (autophagy related 3)
- PGM2 (phosphoglucomutase 2)
- ATG2B (autophagy related 2B)
